Organism: Mus musculus
Source: miEAA, NPInter mature

microRNAs (3):
- mmu-miR-1961
- mmu-miR-6240
- mmu-miR-98-5p

microRNA set: Slc45a4
